Organism: Xenopus tropicalis
Source: Alliance of Genome Resources disease annotations
Evidence codes: IEA electronic annotation

Associated genes (1):
- hgsnat (heparan-alpha-glucosaminide N-acetyltransferase): implicated via orthology, IEA based on HGSNAT (Hsa)

Disease: retinitis pigmentosa 73
A retinitis pigmentosa that has material basis in mutation in the HGSNAT gene on chromosome 8p11.
Identifier: DOID:0110389
Synonyms: RP73
Parent terms: is a autosomal recessive disease; is a retinitis pigmentosa
